Organism: Caenorhabditis elegans
Source: Alliance of Genome Resources curated wild-type expression

Genes expressed here (29):
- arl-13 (ADP-ribosylation factor-like protein 13B): (Nematoda Life Stage, in situ reporter) PMID:15314642
- arl-6 (ADP-ribosylation factor-like protein 6): (Nematoda Life Stage, in situ reporter) PMID:15314642
- bbs-1 (BBSome complex member BBS1): (Nematoda Life Stage, in situ reporter) PMID:14520415
- bbs-2 (BBSome complex member bbs-2): (Nematoda Life Stage, in situ reporter) PMID:14520415
- bbs-5 (BBSome complex member bbs-5): (Nematoda Life Stage, in situ reporter) PMID:15137946
- bbs-8 (Tetratricopeptide repeat protein 8): (Nematoda Life Stage, in situ reporter) PMID:14520415
- ceh-13 (Homeobox protein ceh-13): (Nematoda Life Stage, in situ reporter) PMID:12812794
- che-13 (Intraflagellar transport protein che-13): (Nematoda Life Stage, in situ reporter) PMID:12651157
- che-2 (WD_REPEATS_REGION domain-containing protein): (Nematoda Life Stage, in situ reporter) PMID:10518500
- cho-1 (High-affinity choline transporter 1): (Nematoda Life Stage, in situ reporter) PMID:26705699
- dmd-3 (Doublesex- and mab-3-related transcription factor dmd-3): (Nematoda Life Stage, in situ reporter) PMID:18550714
- eat-20 (Abnormal pharyngeal pumping eat-20): (Nematoda Life Stage, immunohistochemistry) PMID:10655217
- gly-2 (Alpha-1,6-mannosylglycoprotein 6-beta-N-acetylglucosaminyltransferase): (Nematoda Life Stage, in situ reporter) PMID:11937505
- ida-1 (Receptor-type tyrosine-protein phosphatase-like ida-1): (Nematoda Life Stage, in situ reporter) PMID:11086294
- ins-2 (putative insulin-like peptide beta-type 2): (Nematoda Life Stage, in situ reporter) PMID:11274053
- ldb-1 (LIM domain-binding protein 1;LIM interaction domain-containing protein): (Nematoda Life Stage, in situ reporter) PMID:10993673
- lov-1 (Location of vulva defective 1): (Nematoda Life Stage, in situ reporter) PMID:10517638
- mab-20 (Semaphorin-2A): (Nematoda Life Stage, in situ reporter) PMID:10648234
- mab-21 (Protein male abnormal 21): (Nematoda Life Stage, in situ reporter) PMID:11500979
- mab-23 (DM domain-containing protein mab-23): (Nematoda Life Stage, in situ reporter) PMID:12231628
- mab-3 (Protein male abnormal 3): (Nematoda Life Stage, in situ reporter) PMID:11003845
- mec-6 (Mechanosensory abnormality protein 6): (Nematoda Life Stage, in situ reporter) PMID:12478294
- osm-12 (BBSome complex member bbs-7): (Nematoda Life Stage, in situ reporter) PMID:14520415
- osm-5 (Intraflagellar transport protein 88 homolog): (Nematoda Life Stage, immunohistochemistry) PMID:11290289; (Nematoda Life Stage, in situ reporter) PMID:11290289
- pkd-2 (Polycystin-2): (Nematoda Life Stage, in situ reporter) PMID:10517638; (Nematoda Life Stage, in situ reporter) PMID:11553327; 1 more
- sop-3 (Mediator complex subunit 1;Mediator of RNA polymerase II transcription subunit 1.1): (Nematoda Life Stage, in situ reporter) PMID:11171401
- unc-130 (Forkhead box protein unc-130): (Nematoda Life Stage, in situ reporter) PMID:11018016
- unc-17 (Vesicular acetylcholine transporter unc-17): (Nematoda Life Stage, in situ reporter) PMID:26705699
- unc-47 (Vesicular GABA transporter): (Nematoda Life Stage, in situ reporter) PMID:27740909

Structure: R6AL
Post-embryonic cell of pedigree V6L.pppppaaa, male sensory rays, neuron, striated rootlet.
Identifier: WBbt:0004018
Parent terms: is a post-embryonic cell; is a R6A; part of ray 6 left
